Organism: Homo sapiens
Source: miEAA, NPInter mature

microRNAs (7):
hsa-miR-497-3p, hsa-miR-922, hsa-miR-3166, hsa-miR-1914-3p, hsa-miR-15b-3p, hsa-miR-194-5p, hsa-miR-491-3p

microRNA set: SERPIND1
